GO term: dipeptide transmembrane transporter activity
Species: Drosophila melanogaster
Database: Gene Ontology annotations
Description: Enables the transfer of a dipeptide from one side of a membrane to the other. A dipeptide is a combination of two amino acids linked together by a peptide (-CO-NH-) bond.
Identifier: GO:0071916
Parent terms: is a oligopeptide transmembrane transporter activity
Aspect: molecular function
Evidence codes: IBA biological aspect of ancestor

Genes annotated directly (3):
- yin (yin): enables, IBA
- CG2930 (uncharacterized protein): enables, IBA
- CG9444 (uncharacterized protein): enables, IBA
